# GOBP_CIRCADIAN_SLEEP_WAKE_CYCLE_REM_SLEEP

Organism: Homo sapiens
Source: MSigDB 2026.2.Hs, GO biological process

circadian sleep/wake cycle, REM sleep

Members (5):
- CRH (corticotropin releasing hormone)
- GHRL (ghrelin and obestatin prepropeptide)
- CHRNB2 (cholinergic receptor nicotinic beta 2 subunit)
- GHRH (growth hormone releasing hormone)
- CARTPT (CART prepropeptide)

Exact source: GO:0042747
